histone H4K16 acetyltransferase activity
Danio rerio, Gene Ontology annotations

Catalysis of the reaction: acetyl-CoA + histone H4 L-lysine (position 16) = CoA + histone H4 N6-acetyl-L-lysine (position 16). This reaction represents the addition of an acetyl group to the lysine at position 16 of histone H4.

Identifier: GO:0046972
Synonyms: histone acetylase activity (H4-K16 specific); histone acetyltransferase activity (H4-K16 specific); histone lysine acetyltransferase activity (H4-K16 specific)
Parent terms: is a histone H4 acetyltransferase activity
Aspect: molecular function
Evidence codes: IBA biological aspect of ancestor; IEA electronic annotation

Genes annotated directly (2):
- kat5b (lysine acetyltransferase 5b): enables, IBA
- kat8 (lysine acetyltransferase 8): enables, IEA
